Organism: Bos taurus
Source: Gene Ontology annotations
Aspect: biological process
Evidence codes: IEA electronic annotation

Genes annotated directly (1):
- GNAS (GNAS complex locus): involved in, IEA

GO term: renal phosphate excretion
The elimination of phosphate ions from peritubular capillaries (or surrounding hemolymph in invertebrates) into the renal tubules to be incorporated subsequently into the urine.
Identifier: GO:0044722
Synonyms: renal phosphate ion excretion
Parent terms: is a renal tubular secretion
